late nucleophagy (GO:0044805)
Saccharomyces cerevisiae, YeastEnrichr library GO Biological Process 2018

Set type: genes annotated to a Gene Ontology biological process

Genes (17):
ATG7, ATG8, ATG31, ATG1, ATG3, ATG5, ATG2, ATG17, ATG18, ATG29, ATG12, ATG4, ATG23, ATG16, ATG13, ATG9, ATG10
